Gene list: negative regulation of purine nucleotide biosynthetic process (GO:1900372)
Species: Caenorhabditis elegans
Database: WormEnrichr library GO Biological Process AutoRIF
Set type: genes linked to the term through PubMed papers that mention both

Genes (15):
egl-4, odr-1, gcy-27, daf-12, sacy-1, rgs-3, let-23, rgs-2, F46C5.9, spr-1, daf-16, let-60, gcy-33, twk-1, gcy-34
